Gfi1b (growth factor independent 1B) (part 2 of 2)
Mus musculus, TFLink, small- and large-scale evidence

Targets, continued:
Rnf185, Timcc, Pipox, Thnsl1, Them6, Triap1, Bak1, Arhgap24, B9d1, Erp44, Jaml, Phc2, Ncaph2, Apba1, Tbccd1, Scaf1, Rpusd4, Kctd2, Paqr7, Ints4, Nek4, Znhit3, Capn3, Phf21b, Mettl14,
Nufip2, Plrg1, Scamp3, Trappc3l, Tmem119, Rictor, Nampt, Atp6v0a1, Srfbp1, Primpol, Dennd6b, Ptrh2, Map4k2, 2010315B03Rik, Nedd9, Bank1, Cltc, Fgl2, Sgk3, Cbfa2t3, Zfp523, Mrps22, Cgrrf1, Nus1, Cd164,
Zc2hc1a, Dars2, Pimreg, Tmem50b, Rnf214, Sf3a2, Zfand3, Gm10717, Rtn4ip1, Slc37a4, Tmem128, Smim13, Gpaa1, Tcim, Slc25a51, Fkbp8, Srsf9, Pan2, Tmem9b, St3gal6, Rxylt1, Slc40a1, Scfd1, Ebf2, Mtg1,
Pcdh7, Rab38, Casd1, Sestd1, Mien1, Atp6v1c1, Ablim3, Hdac6, Tcirg1, Snx30, Smyd5, Kansl2, Scg2, Tmco4, Dock5, Trim11, Fgfr3, Srsf6, Tut4, Rgs19, Mcm4, Sash3, Ccdc181, Tulp2, H2ac4,
Atg5, Cfap44, Coro1b, Scd1, Ppp1r14b, Got1, Ndufa2, Angel2, Mettl26, N4bp2l2, Tsr2, Aspm, Dnaaf10, Cars2, Fam131a, Soat2, Snx17, Paics, Ppp1r13l, Nemp1, Tssk6, Pdcd2, Eef2kmt, Zfp41, Fank1,
Bsdc1, Ap5b1, Klhl18, Bicdl1, Ube2d3, Sugp2, Mgat1, Myo9b, Vangl1, Pcgf1, Sfpq, Ttc32, Mib2, Tsnaxip1, Slc43a2, Serpinb1a, Il33, Cand2, Sv2a, Iqck, Setd3, Eaf2, Runx1t1, Zfp790, Aim2,
Atp5pb, Galnt1, Taf9, Smg8, Plekhg5, Ptbp3, Ubap1, Cycs, Melk, Ocstamp, Rnase12, Plekhm3, Haghl, Optc, Rbbp7, Dhodh, Crnkl1, Rnf145, Axdnd1, Anxa6, Specc1, Ypel1, Zhx3, Mcfd2, Zfp953,
Rexo1, Lrig1, Ccdc192, Ncstn, Gpr35, Ccdc17, Kif24, Chpf2, Ranbp6, Atf6, Epor, Gm28044, Irf2, Atp5f1d, Eno3, Pisd, Fam8a1, Psmb8, Csf2rb2, Borcs7, Igfl3, Ubr4, Nsun6, Ints8, Jmjd6,
Timm13, Fcf1, Mmachc, Skic3, Taf4b, Apoo, Stat5b, Nt5dc3, Mocs1, Tsga10, Mpc1, Tyrobp, Tcf12, Ak1, Cnnm2, Pou4f2, Septin4, Khsrp, Abhd5, Uqcc2, Ferry3, Sptb, Tspan14, Sertad2, Cers2,
Ptcd2, Cited4, Pts, Nup205, Btrc, Atp9a, Zc3h18, Atp13a2, Strn4, Mlh3, Zfp157, Pcm1, Coq8b, Polr1has, Acy3, Gm49486, Flcn, Elavl1, Ubl3, Alg8, Mtmr11, Mtrr, Pcyox1, Nat9, Rnf19a,
Nrarp, Capn15, Setmar, Eif3k, Btbd10, Erlin2, Cdca4, Ccne2, Aasdh, Pde4d, Rab18, B4galt3, Acvr1b, Cep57, Klhl42, Hps3, Uhrf2, Kras, Mettl27, Ctnnb1, Ckmt1, Mrps21, Bub1b, Brd10, Clp1,
Ndufb4, Wdr83, Coro6, Map2k7, Oas1b, Mettl17, Cdk13, Tlcd3b, Irf7, Rin1, Rusf1, Pkp4, Dennd10, Gpr39, Sh3tc1, Palb2, Plod3, Agbl3, Apobec1, Suox, Gabrb2, Gosr2, Lamp1, Kdelr3, Spef2,
Crybg2, Usp8, Arrb2, Extl3, G430095P16Rik, Pyroxd2, Snf8, Lipe, Chst12, Prss16, Kat7, Ddx19b, Ccnj, Gm49342, Elovl6, Ece2, Psmc1, Mark3, Myh10, Lrrk2, 4930523C07Rik, Cfap45, Dzank1, Ywhaq, Dnajb5,
Mdn1, Sucla2, Zfp963, Gtf2b, Fam53b, Eef1a1, Rbm45, Zfp747, Tec, Pls3, Prickle4, Rad51ap1, Slc4a2, Pcyt1a, Bag6, Lrr1, Ndufs6, Nhsl1, Gad1, Lfng, Gtf3c3, Umad1, Abcc5, Elapor2, Get1,
Ints9, Tnfsf14, Elmod3, Spcs2, Zfp398, Wdfy2, Rogdi, Kif13a, Dennd2c, Cep170, Cdkl3, Ankib1, Ripk1, Tsen15, Rnf138, Gatc, St3gal3, Fhod1, Tor1aip1, Gng4, Rhoq, Eif5, Prxl2a, Bche, Bcl10,
Znrf1, Sec31a, Czib, Sharpin, Sntb2, Dhrs4, Mcrip1, Washc2, Plagl2, Aar2, Trappc3, Pcf11, Cog8, Rcc1, Rtca, Tmed9, Ss18, Zbtb48, Mrpl34, Atxn1, Hoxa7, Cramp1, Dusp28, Ift22, Tox4,
Mbnl1, Mllt1, Inpp5d, Gm44503, Gm27021, Sgpl1, Impact, Mpv17, Pde4dip, Cyhr1, Slc25a39, Espl1, Rpl10a, Get4, Cox5b-ps, Ypel3, Rph3al, Slc35b2, Osbpl9, Lmnb1, Rad18, Trim65, Rfc1, Gpbp1, Epn1,
Arhgap25, Zbtb37, Jak3, Ighv1-67, Mrm1, Selenoh, Fdft1, Kcnh2, Mindy1, Hif3a, Becn1, Rcor2, Ggnbp1, Cox20, Ercc5, Rnf17, Sft2d1, Clstn3, Mapkapk5, Enc1, Kcnk5, Eef1d, Gnat2, Pdlim5, Gas2,
Ap3b2, Mrps31, Simc1, Zbtb6, Prex1, Pfkfb4, Tsen34, Uprt, Zfp410, Vamp4, Kdm7a, F2rl3, Abca7, Chchd3, Actr10, Odad4, Ahsg, Thg1l, Adgrf1, Gm10722, Nhej1, Fam53c, Bcar3, Ddb1, Lrif1,
Fgfr2, Smim11, Anks3, Mxd4, Chmp5, Cacul1, Zbtb7a, Rps15a, Pigq, Cdc123, Rcl1, Eif4enif1, Chd4, 1700064H15Rik, Capza2, Eapp, Acsf3, Taco1, Ppan, Ppt2, Tm2d3, Cntnap1, Arap3, Smarcd2, Commd6,
Cers4, Tecpr1, Nup155, Irag2, Rasl11b, Ccni, Acaa2, Gipc1, Rasl11a, Pex11b, Uxs1, Atp10a, Sik1, Cep44, Acvr2b, Sh3d19, Disp2, Nelfb, Tex264, Sirt4, Bri3bp, Kif21b, Rgs3, Kcna2, Polg2,
Lyl1, Paxip1, Slc39a13, Celf3, Cog2, Arvcf, Rassf2, Mis18bp1, AB124611, Hsph1, Ap3s2, Rock2, A730061H03Rik, Phlda3, Srsf10, Mob1b, Opa3, Ddx31, Incenp, Per2, Supt20, Nrg4, Mospd3, Actg1, Susd1,
Kctd5, Med4, Ttc5, Eml5, Wdr11, Ntpcr, Bbip1, Parvb, Snrnp35, Ilk, Naprt, Midn, Ccdc138, Ero1a, Prss43, Mtrex, Ap1ar, Troap, Appl1, Pkig, Atp1b1, Gucd1, Snx19, Ezh2, Pcnx4,
Pcnp, Klhl6, Fndc3b, Txk, Cfp, Chek1, Lztr1, Rap1gap, Tnfrsf12a, Slbp, Klhl2, Pik3ip1, Mitd1, Idh1, Pigb, Pdcd10, Nup188, Gstt1, Trbv1, Hipk2, Nrxn2, Usp28, Insm2, Rasd1, Cirbp,
Ap4b1, Pfn2, Uqcr10, Sephs2, Flnc, Tbrg1, Capn7, Sh3bp5l, Lsm7, Bbs9, Hipk3, Zc3h14, Ift38, S100a1, E2f2, Tmem127, Zer1, Tmem25, Elovl7, Arhgap23, Trim3, Pfdn2, Trpm8, Hlx, Snapc4,
St6gal1, Heatr5a, Mib1, Ubtd2, Slc45a4, Cfap77, Art4, Ado, Amigo1, Ninj1, Tfpt, Pick1, Cmss1, Fkbp1a, Lrrc8d, Hdac5, Peds1, Dstn, Zfp57, Rcbtb1, B4galnt1, Ccdc62, Vps37d, Hspa1a, Arpc2,
Scn2a, Myh9, Plag1, Zfp60, Sppl2b, Cd244a, Poc1a, Pear1, Ccnd3, Zfp661, Dedd, Wbp1l, Btbd8, Ccdc71, Gramd1a, Mad1l1, Pold3, Mif4gd, Mapk8ip2, Trim14, Cpsf1, Alyref2, Fdx2, Prdx2, Bdh1,
Zfp668, E130116L18Rik, Ncoa2, Themis3, Rnaseh2b, Ppp2r3a, Pigf, Gsto2, Ppp1r9a, Exd2, Birc5, Opcml, Arhgap39, Utp25, Gpatch2l, Cacnb1, Polr2i, 9430015G10Rik, Poll, Unc13a, St8sia4, Sh3tc2, Ptk2, Fv1, 4930519G04Rik,
Cep85, Hopx, Ldlr, Commd1b, Rsad1, Isca2, Kpna4, Axin2, Stim2, Fam204a, Utp11, Ncf4, Lif, Pogz, Spock1, Cc2d1b, Nprl2, Atraid, Zfp960, Ppp2r5b, Pomk, Gbp11, Abcb1b, Fbxo36, Rcbtb2,
Utp6, Rbpj, Cacybp, Exosc2, Gspt1, Ppia, Dnaja2, Yjefn3, Tle6, Myoz3, Picalm, Poln, Ptdss2, Nagpa, Eloa, Pop7, Srrd, Parp6, Emx2, Cdt1, Chid1, Mat2a, Coq9, Rhobtb1, Runx2,
Cd248, Sh2d6, Rabgef1, Ubl7, Lhfpl6, Lrp6, Smpd4, Cd274, Sfxn3, Lamc1, Rgmb, Fam216a, Cfdp1, Ank1, Ccdc73, Wdsub1, Pinx1, Farsb, Hlf, Ttc4, Cd93, Bspry, Micu3, Paxx, Ankrd50,
Adam5, Zfp942, Mars1, Hcfc2, S100a13, Fpgt, Creb3, Vps25, Sbk1, Klrg2, Cd47, Sypl1, Ap4m1, Isy1, Nuf2, Dph3, Chd1l, Cdc7, Prmt7, Pde4c, Ost4, Atp8b4, Atp5f1a, Nr2f1, Cd99l2,
Eif4ebp2, Zfp280d, Lrch4, Tspan31, Atp5mj, Fads1, Twsg1, Clcn2, Mnt, Zfp207, Mtbp, Rad50, Fhip2b, Mrfap1, Agrp, Azi2, Tada1, Phip, Ptcd1, Cntrob, Rpl36a, Acads, Smarca4, B3galt1, Nr6a1,
Anks1b, Esrp1, Wdr93, Cep19, Fbxw2, Zfyve16, Wdr43, Trabd, Atl2, Lzts2, Sfxn5, Fbxo30, Rbm42, Aak1, Gm10941, Coa7, Ankle1, Tmem39a, Noc2l, Washc1, Fzd4, Cbarp, Rnf135, Slc25a23, Rpp30,
Slc30a3, Mapk1ip1, LTO1, Ciao1, Marcksl1, Cep120, Hnrnpr, Kctd12b, Ggnbp2, Polr2j, Nfe2l2, Slc46a3, Ptprj, Pgpep1, Tcp1, Ubxn11, Pofut1, Sec24c, Rpl3, Pcyt2, Polr3c, Cacnb3, Eif3m, Zfand4, Tgs1,
Nipbl, Mepce, Polr1h, Mkrn3, Hdlbp, Cnpy4, Cntrl, Slc16a14, Ube3b, Cfap410, Gys1, Pds5a, Endov, Snrpa1, Mbnl3, Cyb5b, Pigo, Smdt1, Gtf2h1, Sh2d5, Kpnb1, Ipo5, Tfb2m, Sars2, Zfp764l1,
Dhrs7b, Vapa, Hmgn3, Cinp, Tspan13, Mtmr10, Cpsf4, Cpsf7, Rnf111, Oaf, Dtx2, Ntaq1, Rdm1, Sp1, Parp3, Stx6, Rbm12, Psmd6, Ctsd, Urb2, Ppat, Klhdc8b, Zfp395, Csnk2a2, Ankle2,
Cdipt, Fam110a, Ppp2r2d, Il16, Msh3, Entrep3, Fst, Esr1, Cdkn3, Hddc3, Smim7, Eif3l, Rp9, Thap4, Prkdc, Smg5, Acox3, Irf1, Osbpl8, Aldh2, Cep89, Slc22a4, Tm2d1, Cd59a, Traip,
Eif3d, H2ac20, Tnks2, Dnm1l, Nmral1, Zfp638, Scrn2, Rgs16, Arhgap19, Prdm10, Cyp2c23, Tmem183a, Gdpd5, Gabpb1, Sdcbp, Dnajc18, Sybu, Prkacb, Pdzrn4, Pelo, Cep152, Rnf13, Prima1, Xrn2, Cdkn2a,
Acsl6, Mtnd6, Steap3, Cep97, Slc25a11, Spout1, Myrip, Ap3m2, Adgrb3, Mertk, Rmdn3, Ssbp3, Tars1, Lrp1, Kctd1, Inip, Lsm4, Snrpd1, Rasef, Ppdpf, Fbxl6, Rrn3, Zfp646, Pag1, Pidd1,
Ogfod1, Rasa4, Tango2, Tsc2, Ankrd63, Cercam, Asl, Adm2, Gpsm2, Rapgef1, Birc2, Mafg, Rnf24, Arf3, Mtor, Celf1, Rras2, Osbpl2, Stab1, Eif4g1, P4ha3, Adat1, Pigm, Tnk1, Ppp4r3a,
Clspn, Cdc42ep3, Cnst, Glb1l, Tmbim1, Cdc27, Slc30a7, Mapk1ip1l, Hcls1, Zfp764, Unc50, Rhbdd3, Meioc, Amotl1, Ppip5k2, Rft1, Armc8, Crk, Trmt11, Mogat1, Natd1, Ythdc1, Tysnd1, Anp32b, Wdr81,
Map7d1, Gpr108, Carinh, Ptprr, Cenpc1, C1ra, Tmem156, Stk11, Asb13, Spry1, Aqp8, Ibtk, Dpp7, Stk38, Usp46, Birc6, Dusp10, Rsrp1, Gid4, Ak4, Dhx37, Eral1, Ptp4a2, Ano8, Pdss2,
Nup50, Skic8, Nars2, Gm10549, Dmxl1, Mrto4, Dock4, Plekha7, Zbtb26, Tpd52, Med8, Cep95, Tom1l2, Mccc1, Defb29, Arhgap18, Dhrs11, Tspyl4, Hepacam2, Ing2, Phospho2, Zeb1, Utp14a, Sgo1, Ttc24,
Slfn5, Crtc3, Cep76, Nol9, Morc2a, Vps28, Atp6v1e2, Arid3b, Arhgdib, Meis1, Dohh, Rnf187, Bin3, Eid2b, Arhgef2, St3gal5, Rell2, Plekhh3, Catsperd, Gm28845, Tusc2, Fkbp1b, Mrpl3, Actl6a, Rpl5,
Kbtbd2, Aatk, Rab2b, Get3, Atf2, Zswim3, Tspyl3, Atxn7, Tpr, Pcbp2, Qtrt2, Ankrd24, Pheta2, Xrcc4, Gps2, Pfdn6, Trappc10, Ociad1, Nxf1, Mterf3, Ctnnd1, Ppp4r1, Defb51, Cryzl2, Nufip1,
Polm, Ric1, Nek2, Plekhj1, Hoxc10, Rag2, Mthfs, Bpnt2, Dad1, Bad, Podxl, Hadhb, H1f1, Mdp1, Rrp15, Tsr1, Nudt18, Tsku, Hexd, Aldh5a1, Tbc1d2, Gins4, Prickle2, Fgd6, Tmem33,
Zfp653, Sgsm1, Baiap2, Gigyf2, Gm10719, Atn1, Rpl13, Zfp606, Ptger3, Sgsh, Ccdc107, Tmem222, Nsd2, Got2, Cish, Ivd, Ino80c, Add2, Mlh1, St6galnac5, Ccar2, Sfxn1, Wdr59, Zfp715, Wfs1,
Aldh3a2, Pafah1b2, Thumpd2, Tcea1, Med7, Sardh, Msh5, Tmem41a, Rab14, Gm9945, Zfp446, Elf4, Nifk, Cnot2, Srsf3, Nudt6, Chd9, Gm5113, Zbtb45, Plekha4, Slpi, Srpra, Brd3, Ereg, Lrrc25,
Sdha, Acot13, Zfp952, Srp72, Vps37b, Shb, Top3b, Kiz, Timp1, Cdpf1, Sema4b, Lgals2, Tmem223, Mylk3, Pank1, Ppp1r9b, Ubl5, Rps10, Caap1, Ribc1, Hras, Epb41l5, Hip1, Zmat5, Inhca,
Hibch, Zc3h13, Arsk, Vav3, Dera, Plcd4, Catsperg1, Hk3, Lck, Nck1, Inpp5k, Nop9, Oard1, Tsfm, Rora, Ptbp1, Zfp64, Tmem63b, Plpp5, Rcn3, Ugp2, Trp53rka, Kcnj13, Nptxr, Mrpl39,
Hrob, Tbc1d14, Mindy3, Socs3, Polr1d, Stag1, Rnft2, Fes, Slf1, Dux, Etfa, Bptf, Pigu, Smarcad1, Dhrs1, Fdxr, Tcf19, Slc25a29, Slc36a1, Grpel1, Grep1, Abca1, G6pdx, Rfc5, Senp3,
Hacd3, Nedd4, Nr1h3, Itpripl1, Dgat1, Btg2, Tpm3, Letmd1, Umps, Il1b, 2210016L21Rik, Marveld2, Gapdh, Mzt2, Ppp1r13b, Nsun3, Depdc1b, Gata3, Tiparp, Afg2a, Psip1, Ube2r2, Noazfp, Pus10, Dnttip2,
Chst3, Ftdc1, Mrpl21, Fxr2, Mcur1, Map4, Dnttip1, Wdr54, Fosb, Asap3, Sdhc, Galnt2, Csgalnact1, Acsl3, Tsc1, Slc68a1, Arfrp1, Atad3a, Alkbh1, Ptges2, Vma22, Cyth4, Dhrs13, Siglec1, Mageh1,
Crocc, Usp15, Mafa, Abhd14b, Ss18l2, Trim80, Hip1r, Eva1c, Zc3h12a, Nadk, Nek11, Dcaf10, Txlng, Sh3bp2, Zfyve27, Lrig3, Ranbp10, Acot7, Ube2j2, Mdfi, Tab1, Zfp28, Ccnc, Clic1, Tspyl2,
E2f3, Nup54, Fbxw7, Gata1, Napepld, Asf1a, Cop1, Tmem63c, Gm28778, Krtap22-2, Camk2g, Kctd12, Ppwd1, Nupr1, Pink1, Tspo, Odc1, Samd8, Tmem259, Hadha, Sptan1, Tmem11, Rhov, Helq, Slc11a1,
Acot2, Trem2, H2bc7, Jun, Osgep, Bcr, Tmem59, Bcat2, Cep135, Smndc1, Hnrnpk, Pno1, Lrrc61, Trmt9b, Tesk1, Txndc5, Magi1, Mrm2, Acaa1a, Bcl7c, Qrsl1, Ccdc61, Slx4, Gtf2e1, Rabgap1,
Runx3, Rreb1, Agk, Pmpcb, Hsd17b7, Tmem64, Pdcl, Rpf2, Trpc4ap, Hspa13, Dlx1, Memo1, Hcst, Dhrs9, Smarcal1, Pvr, Sirt3, Slc25a38, Dnajc1, Exosc3, Asb10, Tubgcp3, Bcl3, Fbxl14, Plgrkt,
Slc26a2, Ikzf2, Slc39a3, Cox19, Helb, Pom121, Rnls, D17H6S53E, Sgtb, Grk6, Smc2, Kcnb1, Itga7, Igsf9, Tmem208, Aida, Id1, Wdr47, Gga1, Zfp729a, Trim44, Poc1b, Wdr76, Exoc3l4, Ak6,
Rhpn2, Cilk1, Dynlrb1, Hacd1, Efcab14, Nat10, Ikbkg, Gm20661, Ogfrl1, Emc1, Tmbim4, Psmg2, Adamtsl5, Prrc2a, Pak6, Farp2, Ndel1, Camsap2, Ralb, Ganab, Ddx19a, Ndufc2, Parl, Armcx2, Mtx3,
Mycbp, Meis3, Rbpjl, Stom, Eif2s3x, Dhx8, Vps33b, Dus2, Atg16l2, Nqo2, Lpl, Srcap, Pak4, Rbm17, Zfp810, Afg3l1, Rpl35, Fam229b, Nceh1, Arc, Msi2, Kat6b, Ehd2, Tinf2, Camsap1,
Fbxw4, Agmat, Gphr, Actb, Ddx51, Hltf, Msto1, Rchy1, E030030I06Rik, Cbr4, B3galnt2, Smad3, Lman2, Rsbn1l, Trmt61a, Eif2b5, Nktr, Or2z9, Swap70, Snx21, Mterf4, Pik3cb, Slc19a2, Grina, Tspan5,
Nr1h2, Zmynd8, Ca9, S100a4, Ulk2, Prxl2c, Psmd5, Tm2d2, Ptp4a1, Smad1, Zfpm1, Ppox, Ube2n, Plcd1, Scin, Ptpn18, Pxdc1, Gdf15, Ppil1, Hspb9, Laptm5, Bbs4, Psmd12, Pgbd1, Etfb,
Foxp4, Dop1b, Hint1, Tbc1d5, Zfyve19, Sla, Tsnax, Fryl, Slc25a27, Cirsr, Vps53, Sting1, Washc5, Hdhd3, Rbl1, Haus3, Pfdn5, Mrpl1, Timm17a, Spop, Hsd17b12, Prrc2c, Kiaa0895, Ddt, Cfap157,
Lhpp, H2-Oa, Flt3l, Aurkaip1, Aco2, Akap13, Timmdc1, Dclre1b, Zyx, Pbrm1, Trp53rkb, Clint1, Smc6, Prps1l3, Tmem143, Rnf216, Tmem184c, Cnnm3, Srrt, Yrdc, Ttc23l, Ifngr1, Ankrd12, Dyrk3, Rab4b,
Eif3a, Skp1, Cnot10, Ppib, Pianp, Zbtb40, Tedc2, Chmp6, Decr2, Wdr33, Odad1, Tmem232, Ccdc88a, Zfp426, Mlec, Chic2, Tpt1, Yes1, Ogg1, Slc43a3, Dnajc11, Pms1, Phlpp1, Myb, Vezt,
Sigmar1, Cux1, Phf20, Cage1, Rpl21, Ipp, Igkv2-112, Gem, Pole3, Abcg4, Seh1l, Slc25a22, Mtcl2, Mboat1, Gtf2a1, Soat1, Psen2, Ppp6r1, Lmo1, Atp6v1d, Atp5f1e, Parp2, Sec24a, Rtn4, Armc1,
Slc30a6, Epb41, Rhog, Sspo, Rps19bp1, Ccdc78, Kdelr1, Mrps18c, Zeb2, Col15a1, Phf21a, Gpr141, Ankrd40, Il27ra, Nxt2, Npepps, Stk17b, Furin, Ndufa6, Ubxn10, Syt14, Mbd4, Prr5l, Bcl2l13, Kdm1b,
Pigg, Slc26a6, Dnajc7, Ddx56, Glis2, Ankrd13d, Ptgir, Ttll12, Kctd6, Psmd13, Fip1l1, Snx12, Osbpl1a, Gak, 1700003F12Rik, Wdr75, Zbtb38, Hnrnpf, Srp19, Lpcat1, Vti1a, Sesn1, Rfc3, Zfp566, Mtus1,
Usp20, Secisbp2, Ext2, Git2, Sbno2, Dact3, Zfp950, Clu, Batf3, Klc2, Insl6, Cstf3, Alkbh7, Rrp36, Nfix, Irf2bpl, Gbp2, Spart, Mrpl10, Ppm1k, Dzip3, Gypc, Zfp760, Rragd, Chrac1,
Stx5a, Dynlt4, Qsox2, Sgta, Atosb, Inava, Gnaq, Yap1, Fam222b, Lmbrd2, Erich1, Swsap1, Ccnl1, Atp5f1b, Tmed2, Cep104, Mtpn, Dcakd, Ccnyl1, Nt5c, Acly, Ccdc77, Epb41l4b, Asap2, Cmtr2,
Pla2g2c, Mex3c, Mtap, Cdca3, Nrgn, Kif23, Cnih3, Egln2, Vps51, Eif4g3, Ranbp2, Gm10720, Spg11, Arih2, Polk, Ninj2, Sack1d, Sos1, Taf3, Map3k14, Dele1, Arfgef2, Trim46, Efcab7, Stard7,
Vti1b, Gfod2, Smg1, Rfx7, Txnl4b, Ebna1bp2, Ttl, Rbm7, Mrpl42, Slc35f6, Zfp219, Xpo1, Phf23, Tmem132b, Degs1, Dcaf11, Galk2, Abt1, Shc1, Tmem191, Zfp54, Taf12, Ptpn7, Akap11, Phactr2,
Ddx41, Selenbp1, Tnfaip3, Sbf1, Ache, Zbtb41, Gadd45g, Ankrd48, Gphn, Lrrc14, Pdcl3, Atp6v0b, Tmem79, Spice1, Wdr5, Psma4, Smyd3, Pon3, Fbxo24, Tstd1, Tbc1d22a, Arl5a, Nphp1, Kdm4d, Plagl1,
Smpd5, Gcc1, Rundc1, Med25, Taok2, 2410002F23Rik, Dis3l2, Ptpn9, Nsrp1, P2rx3, Pde4a, Tmcc1, Sppl2a, Snupn, Spata6l, Rere, Pdia4, Ccnt2, Mxra8, Stx18, Cdc37l1, Nasp, Coprs, Nmbr, Thap7,
Abraxas1, Csf1, Htr4, Trmt112, Lhfpl2, Gna13, Tspan15, Rpl11, Eef1e1, Mbd3, Fam135a, Slc9d1, Prepl, Ddit3, Gm2a, Grcc10, Champ1, Prpf4, Cmtr1, Mphosph9, Crebl2, Itgb3bp, Pgam1, Tlcd3a, Ybx2,
Epm2a, Slc22a5, Rpl30, Bsn, Fam114a2, Ly9, Zfp825, Akt2, Psmb2, Zfand2a, Nras, Polr1f, Crot, Prdx3, Gas2l3, Crebrf, Zfp263, Huwe1, Eef2k, Gm266, Tfap2c, Snx33, Nubpl, Hp, Pde8b,
Polr1g, Pced1a, Smim35, Myl4, Sema3a, Atxn7l1, Rcan1, Ywhab, Foxp1, H2ac18, Sugct, Mideas, Chordc1, Ddias, Slc9a1, Mier1, Birc3, Aggf1, Coro1a, Dsn1, Ttc17, Ndufs4, Svil, Pola2, Tdrd3,
Tomm22, Zfp36l2, Trib2, Arl6ip1, Tmem243, Gm17535, Zfp397, Ect2, Nlrp1a, Cox11, Sdf4, Lrrc32, Smad7, B4gat1, Maml2, Tfpi, Gbp4, Ocel1, Ogfod2, Prkcz, Supt3, Rps19, Trim67, Nop53, Lrrc51,
Gramd1b, Sumo1, Crygn, Man2a1, Tlr5, Fam131b, Rabgap1l, B930094E09Rik, Carhsp1, Flywch2, Caml, 5730522E02Rik, Ints10, Lrrc59, Igsf8, Zfp800, Lgals1, Pus7l, Ttpal, Mlkl, Zfp292, Trim16, Cr1l, Sdccag8, Prpf3,
Por, Gorab, Crisp3, Them4, Nop2, Pmpca, Sphk1, Necap1, Gm43720, Coxfa4, Pcdhb14, Vegfa, Kiaa0100, Ube2o, Ahcyl2, H3c1, Scn4a, Zgpat, Shisal2a, Higd1c, Lpp, Rnf220, Shoc2, H3c2, Zfp236,
Spring1, Rab3ip, Samm50, Dhfr, Srp68, Asb15, Zfp341, Neil1, Cebpz, Ext1, Pou2f2, Tmem175, Bag4, Arhgap26, Zfp768, Ipo8, Ndufaf6, Ercc2, H3-3a, Dnaja3, Pcmt1, Gm20449, Gorasp1, Slx4ip, Skic2,
Tmem120a, Dlc1, Sms, Blmh, Litaf, Mrpl51, Pgls, Cdip1, Bloc1s6, Pld4, Pdss1, Nf2, Rpl7l1, Gtpbp8, Map4k1, Zfp407, Asb1, Jak2, Fbxo22, Fbxl13, Dctn1, Olfm3, Paip2, Itih3, Tbcc,
Uap1l1, Dazap1, Plaa, Nle1, Ctss, Rsl24d1, Abcc3, Ccnjl, Acot8, Zfp830, Ywhaz, Vps18, Uck1, Ercc8, Hykk, Zfp609, Rbm15b, Dse, Slc24a3, Fis1, Drg2, Usp16, Srf, Usp31, Snip1,
Ctdspl, Als2, Cuedc2, Rnf25, Fam117b, Pum3, Mmut, Odf2l, Cmtm6, Creb1, Fam151b, Trmt13, Hoga1, Mpl, Csde1, Usp53, Fth1, Dpm2, Pold1, Smim14, Anxa5, Imp4, Itgb5, Sumf2, Pprc1,
Cnpy2, Zfp687, Sncaip, Pcgf6, Rpl23a, Pop4, Pxmp2, Myo18a, Tph2, Polr3f, Slc39a8, Rgs18, Clba1, Klhdc4, Pex26, Hist1h2ap, Pla2g12a, Zfp839, Gdap2, Myo19, Zfp560, Ppp3r1, Pld2, Dbt, Pgap6,
Tbxas1, Cbfb, Atg10, Supt6, Gatad2b, Ddb2, Cep350, Gm12258, Snd1, Arl8a, Lnx2, Gatad2a, Abtb3, Prrc2b, Hnrnpl, Prr13, Kank3, Pygo2, Lypla1, Rab11fip5, Pa2g4, Bmp2k, Mmaa, Dpp9, Cby1,
Ctc1, Dbp, Pdia3, Hhat, Lat, Ccp110, Alg12, Adam19, Cfap126, Amotl2, AI987944, Fgf11, Tln1, Cdk18, Tfeb, Ptk2b, Lats2, Ddah2, Crem, Lsg1, Frs3, Nfrkb, Zdhhc5, Ark2c, Nek6,
F8, Etfbkmt, Tnfrsf22, 1810049J17Rik, Plpp6, Zfyve26, Lilra6, Plekhf2, Ttll4, Pabpc1l, Mfap1b, Tefm, Syngr4, Cep20, Polg, Cyth1, Cdcp2, Man1a2, Map3k2, Fundc2, Gtf2h5, Magi2, Trmt10c, Ascl4, Lrp8,
Mrpl58, Ctr9, Ube3a, Trir, Pygl, Inka1, Clec4g, Mtmr9, Rcc1l, Spata17, Kyat3, Rufy3, Dhx16, Efhd2, Speg, Snx9, Marchf2, Tcf3, Rfx1, Zfp239, Zscan20, Coa6, Mrap, Mpp2, Sec14l1,
Tlk2, Arhgap45, Cers5, Ccn1, Ano5, Cped1, Mfap1a, Xndc1, Chd6, Snrk, Dcp2, Gpn1, Il6, Bod1l, Elf2, Ezr, Ctsz, Nlrp12, Efcab6, A430033K04Rik, Phkg1, Dok2, Exoc7, Cimap3, Echs1,
Zswim7, Cfap298, F2r, Akirin1, Mex3d, Spag1, D5Ertd579e, Nme2, Faap24, Kansl3, Acp5, Phf19, Ncs1, Depp1, Ep300, Pate2, Slc25a46, Neurod4, Uqcrc1, Ctnna3, Ier3ip1, Spag9, Tapbp, Steap1, Acin1,
Pak1ip1, Dnaja1, Fam98b, Chd1, Eif4a2, Rars1, Btf3, Pex12, Hnrnph1, Jade3, Kdg4, Phactr1, Brd9, Tbc1d32, Grhl3, Mrpl18, Def8, Tll1, Cnbd2, Lig4, Zfpl1, Patz1, Zranb2, Znrf2, Pip5k1a,
Gm27029, Rfc2, Glipr2, Hells, Atg9a, Slmap, Tollip, Dnaaf19, Eif3j1, Gm9903, Rhot2, Mapkapk2, Glrx5, Abhd14a, 2810408A11Rik, Arid1a, Dcun1d3, Wfdc3, Nfyc, Prdm2, Rab21, Zfp467, Samd10, Ptch1, Cdk19,
Tmem167b, Kars1, Arpp19, Gulo, Ddit4, Gm42878, Nqo1, Mrpl43, Lzic, Foxo3, Cisd1, Pxk, Zkscan8, Asap1, Cdkl1, Scrn1, Marchf8, Tmem151b, Stk16, Ap4e1, Aldh7a1, Cpsf6, Dpy30, Ufsp2, Lrig2,
Tmc6, Dram1, Msh6, Psmc4, Mrps28, Glce, Rpl6, Tent5a, Arid5b, Pura, Ranbp9, Tdg, Golph3, Acad12, Akna, Lpo, Ncapg2, Mfn1, Opa1, Tfcp2, Ulbp1, Gmeb2, Pus1, Ninl, Mrs2,
Wdfy4, Dnali1, Zfp454, Mdm2, Ttc21a, Eln, Ppp4c, Fbxl4, Ndufaf8, Ms4a7, Sergef, Srcin1, Nrxn3, Lamtor1, Rnf20, Heg1, Gm9936, Purg, Tbrg4, Rfx2, Tmem43, Fra10ac1, Copz1, Cadm1, Nfxl1,
Vasp, Ints11, Senp5, Cdc34, 4933424G06Rik, Mia2, Fermt2, Nln, Mdc1, Megf9, Mpc2, Riok2, Hps4, Ormdl1, Xtbd1, Eif1ax, Slc16a13, Lin37, Akt3, Efna5, Faf2, Anln, Wasf2, Daam1, Nnt,
Cygb, Timm10, Igf1, Cuedc1, Phf13, Ctbp2, Prss36, Nup153, Rigi, Sap30bp, Qtgal, Dolk, Susd3, A730015C16Rik, Nab2, Eps15, Rpl18, Spred1, Sir2l1, Nanp, Tle5, Gmppa, Zfp786, Gm28036, Atf1,
Tyro3, Efhb, Hspbap1, Ampd2, Ripk3, Rita1, Rer1, Slu7, Jarid2, Asrgl1, Tnfrsf13c, Irf8, Celf4, Tada3, Mrps18a, Arfgef1, Rab30, Esyt1, Ing3, Plin3, Myc, Iftap, Alkbh6, Hipk1, Cyp51,
Ubb, Mrpl49, Stxbp2, 3300002I08Rik, Evi5l, Ca3, Pknox1, Ears2, Ddx24, Ephb2, Ptprc, Sertad4, Mtg2, Pask, Arl6ip5, Ttc27, Gclm, Pdcd6, Rps14, Fbll1, Ahcyl1, Tut7, Tma7, Ctsc, Thyn1,
Cep57l1, Ccdc50, Zfp948, Unc80, Zfp512, Ap2b1, Gpd1l, Dnajb14, Rab9, Csnk1g3, Zfp358, Hdhd5, Trappc8, Mboat7, Itm2b, Sgcb, Dbndd2, Nfe2l1, Dot1l, Ankrd17, Atm, Rps21, Snx29, Pip4p1, Cep63,
Nbea, Cep192, Hnrnpab, Nrg2, Atxn7l3b, Rassf7, Cep72, Fam149b, Dyrk1a, Celf6, Nckap5l, Eme1, Smurf1, D930048N14Rik, Slc17a9, Setd6, Pbx4, Secisbp2l, Frem2, Plekho1, Fbxl12, Bsg, Acd, Kifap3, Nsmce2,
Nxph1, Gpr37l1, Mtss2, Phox2b, Slc50a1, Sub1, Polr2k, Smpd1, Ush1g, Kdm5b, Arih1, Rgl2, Ctu2, Ubxn1, Med17, Mrpl48, Rnf43, Pdcd7, Chfr, Ormdl3, Smc1a, Rnf227, A830005F24Rik, Aldh9a1, Edc3,
Nol11, Trap1, Arid1b, Cacna1g, Cars1, Rab11fip2, Rnf38, Gm5444, Stk32c, Espn, Blvra, Mrgpra9, Skil, Ptges3, Ftl1, Trnt1, Pja1, Elovl1, Ciapin1, Aktip, Fastk, Med30, Sec11a, Tbc1d13, Spats2,
Abca3, Mrps12, Wdr74, Syt12, Peak1, Crtac1, Zfp277, Zfp346, Lpin2, Zfp532, Flywch1, Rnf213, Gm3336, Arl15, Pex7, Eef2, Spg21, Taf6, Pomt1, Ap1g2, Fancc, Uba1, Gm15557, Nkiras1, Ehmt1,
Ctxn2, Asb3, Adamts10, Prdx1, Brat1, Leprotl1, Srd5a3, Uqcrq, Nrip3, Slc1a4, Ebag9, Tstd3, Mia3, Ippk, Gmeb1, Tfdp2, Pcdhgc3, Pak2, Stat5a, Abr, Ulk4, Cdk2ap1, Egr1, Ipo4, Zfp623,
Rmnd5a, Stk35, Aatf, Gstm1, Ndufa10, Rras, Arx, Suz12, Prpf31, Cdc20, Kansl1l, Arid4a, Cdadc1, Efl1, Sec23ip, Rps20, Gtf2a2, Rpl37a, Tor1aip2, Tspan17, Crip2, Pim2, Mtfr2, Dcaf7, Mrgpre,
Ccsap, Med28, Usf1, Pkdrej, Gnai2, Ccng2, Vps36, Smarcc1, Peli1, Agl, Med31, Gfm1, Cenps, Cenpl, Kdr, E2f8, Hacl1, 1810024B03Rik, Med9, Oxsm, Fars2, Rabggta, Lonp1, Prelid2, Or2at4,
Zdhhc14, Polr2m, Atp6v1f, Slc25a26, Ebp, Zbtb22, Tatdn3, Akt1, Ankrd16, Ifi205, Arl3, Raph1, Kri1, Tgfbr1, Tmem242, Lhfpl7, Pemt, Npm1, Trnau1ap, Thoc6, Acad9, Vcl, Frmd4a, Pcolce, Urgcp,
Dnajc16, Hmgcr, Vps72, Cops9, Med14, Gemin2, Isca1, Hhex, Fau, Asxl1, Syt8, Ccdc159, Ttc39a, Plcb2, Tef, Gtpbp4, Plat, Erg28, Tgfbr3, Ppm1d, Gpd2, Ccdc134, Zpr1, Pctp, Prelid1,
Fam76b, Tpp2, Gatad1, Fam227a, Ppp1r18, Sdhb, Jkamp, Aptx, Pomp, Rsbn1, C730034F03Rik, Cops6, Rab24, Pet117, Wrap73, Rnpepl1, Kdm5a, Tufm, Pex3, Avpi1, Crybb2, Usp37, Uggt2, Trim28, Rad21,
Slc2a4, Baz1b, Pot1a, Rnf182, Zfp382, Capn1, Phlda1, Abcc1, Cct6b, Psmc3ip, Fdx1, Dync1li2, Mesd, Sh2d3c, Rab43, Exosc4, Taf5, Gpr19, Pcbp3, Ccdc167, Npat, Rnf181, Notum, Cdiptos, Sumf1,
Ccar1, Mrpl12, Wdfy1, Rbx1, Nccrp1, Armc10, Slc37a2, Mpzl2, Wdr3, Ctdp1, Usf2, Baz2a, Alkbh3, Purb, Lmod3, Mcmbp, Abhd12, Dynlrb2, Khk, Dctn5, Elof1, Nvl, Cenpp, Esrra, Bnip1,
Mettl3, Foxn2, Ranbp1, 1700109H08Rik, Fzr1, Mcoln1, Kctd21, Nop10, Lgi1, Fut10, Dbi, Tbc1d7, Cln8, Tmem203, Cib1, Recql5, Ric8a, Mat2b, Cblc, Entr1, Rmdn1, Spty2d1, Zwilch, Trim36, Mycn,
Hdhd2, Chst14, Tcte2, Cand1, Rtel1, Spi1, Brd1, Icam5, Ccdc51, Rps12, Cryl1, Retsat, Sae1, Ifi211, Mn1, Ccdc57, Gpn2, Itpkb, Dhx38, Npdc1, Cd81, Cep68, Oscp1, Esyt2, Mta2,
Ndufb10, Gfi1, Med19, Depdc5, Islr2, Galt, Nrip1, Clock, Lonp2, Etv6, Trex1, Slc26a11, Adgre5, Sirt6, Plppr2, Gabarapl2, Rgs11, Qser1, Tor4a, Suclg1, Ssh1, Trp53i11, Slc5a11, Med13, Selenok,
Sema5b, Nr0b2, Vgll4, Ajm1, Idnk, Sipa1l3, Tmcc2, Ccdc157, Polr3b, Actrt3, Mavs
